GO term: 1-phosphatidylinositol-3-kinase regulator activity
Species: Rattus norvegicus
Database: Gene Ontology annotations
Description: Modulates the activity of the enzyme 1-phosphatidylinositol-3-kinase activity.
Identifier: GO:0046935
Synonyms: 1-phosphatidylinositol 3-kinase regulator activity
Parent terms: is a kinase regulator activity
Aspect: molecular function
Evidence codes: IBA biological aspect of ancestor; IDA direct assay; IEA electronic annotation; ISO sequence orthology

Genes annotated directly (5):
- Pik3r1 (phosphoinositide-3-kinase regulatory subunit 1): enables, IDA PMID:12882977; IBA
- Pik3r2 (phosphoinositide-3-kinase regulatory subunit 2): enables, IBA
- Pik3r3 (phosphoinositide-3-kinase regulatory subunit 3): enables, IDA PMID:8621382; IBA; IEA; ISO
- Pik3r5 (phosphoinositide-3-kinase, regulatory subunit 5): enables, IDA PMID:12882977; IEA; IBA; ISO
- Pik3r6 (phosphoinositide-3-kinase, regulatory subunit 6): enables, IEA; IBA; ISO
